# parastrial preoptic nucleus

Organism: Mus musculus (genes given as human orthologs)
Source: Harmonizome dataset Allen Brain Atlas Adult Mouse Brain Tissue Gene Expression Profiles
Set type: tissue
Association: gene-tissue associations by differential expression of gene across tissues
Measurement: gene expression by in situ hybridization

High expression (906):
FREY1, XRRA1, PIERCE2, SPATA19, ECEL1, COP1, ITGB3, TMEM229A, SORCS1, PEX7, ZSCAN20, ANKRD1, BCAP29, SLC40A1, GRIK1, HSBP1, SEMA4D, FBXL18, ATXN7L3B, PALS2, IL36A, PDS5B, IL36R, DICER1, GPR22,
CEP152, RFC5, CLPP, SH3BGRL, CD36, UBE2U, HSPE1, EEF1D, TTC38, PTBP1, NUP88, OR51A7, KLHL21, SLC12A1, GSTZ1, POLR3B, TMEM215, TEX22, TLR8, ASIC3, APOBEC4, IL1B, NLRC5, ZFP30, TXNDC2,
ZBTB14, CEACAM20, ARVCF, B3GNT1, OSCP1, BTG4, DCP1B, USP43, LRRC25, TRAPPC14, CPSF4, PRDM1, ANKRD27, USP29, OR5A1, CHD1L, CWH43, CLK1, PPP1R3A, TAGLN2, APOA1, SPCS2, CD207, CDK5RAP3, MRPL36,
CIB2, REG4, TMEM179, SLC35E3, OIT3, SHC2, SRPX, FMO5, TRA2B, SH3GL3, BMP10, NEO1, ANKRD65, CYP17A1, SEC61A2, OR1I1, OR8I2, FKBP10, DYNC2H1, ZNF25, PRR16, XIRP2, AR, TP53INP1, DDX31,
PYY, TMEM86A, GRID1, DYNC2LI1, TLL2, WSB1, MYO1A, RCN1, ZNF667, MBD3L1, SLC22A17, FNDC9, UCN3, MAP2K3, UQCC6, PDGFRA, TSKU, SLC45A2, LRRC15, GOLGA7, REV3L, MUC6, TSPO, ARID3A, LOC728392,
VPS28, POF1B, ZFP92, WDFY4, TOR4A, PARD6A, EPM2AIP1, PNOC, SNX31, NKAPD1, RAD54B, KCNK16, PNMA5, CDH4, P2RY2, MESP1, LSM14B, PGD, MRPL50, GART, FAM221B, C1QTNF7, SLC35F4, ZBTB34, HOXA10,
NDFIP1, GNA14, OR2T8, NENF, LRRC41, LMOD3, SSBP1, NTSR2, KIFAP3, MAP6D1, CRYZL1, TSR2, ERICH3, SEPHS2, RALB, METTL1, PRPF38A, MYL2, MARCHF7, NTAN1, SLC15A4, PROM1, MPL, GPC3, STK25,
TRIM55, RXFP3, ASB7, POU3F2, EMC8, AKAP8L, LY6H, CD300LG, LOC100129924, SYCE3, C14orf180, NMU, OPRK1, MRPL40, CNTNAP2, GPX1, ZBTB33, DLG5, PAK3, FAM53C, ZNF595, RPL3L, ESR1, CPXM1, LPCAT1,
CIRBP, THAP4, PHF13, RBM12, C4orf33, SLC25A29, DBR1, ENO4, SPEF2, RAB27B, PEX3, GPR101, C1orf52, BLOC1S2, SNAPC4, IQCB1, AGBL1, PLCD3, FOXS1, MSLN, GOLGA4, KDM5A, LRRC10, FLOT1, CD163,
FBP2, GABRG1, NGB, N4BP1, PDIA6, TRPM5, EXOSC7, HOXB13, XPO1, BLCAP, UQCC2, RPS6KA2, DOCK6, MAGOHB, WT1, PRMT1, TLR1, LOC102288414, PAPSS2, TRO, NEURL2, NT5C1B, CTTNBP2NL, METTL4, SLC41A2,
GREB1, CMTR1, SMYD1, CRH, C5orf34, PDZRN4, ESR2, ULK3, OR4K5, CATSPERG, MOXD1, GFRA1, CASP6, MCFD2, TBCK, SPCS1, RYR3, ERBIN, RHCG, AOPEP, IFI44L, KLHDC10, RHBDL1, CES3, RNASE6,
PGRMC1, TPGS2, XDH, TP73, TXNDC5, ZFHX3, PHC3, RBM45, PRLR, FCAMR, TMPRSS15, EXOC7, TMED1, ZNF593, SLC67A2, TEX56P, ARHGAP27, FANCL, GNAI2, PIGY, SLC5A8, WNT16, CFI, CPB2, ZBTB5,
NASP, WTIP, CEP170B, ABCB4, NPHP3, TCF21, GNPDA2, ERG, PRR9, GPALPP1, GLOD4, CENPN, GALNT5, LPP, ZFYVE21, MTTP, IL18RAP, MTIF3, TMEFF2, PCDH18, IBA57, PCDH8, PLEKHA3, MAP1S, HYPK,
PUS7, PJVK, HAP1, N4BP2L1, ARID3B, ALDH18A1, RPS15A, FHL1, NDP, CDR2L, MS4A3, AAMP, PSME1, SART1, GTSF1L, NUP58, ADCY6, KARS1, UBE2M, DUSP4, ILF3, CACNA1D, SLC26A3, PRKD2, CYBB,
GC, KEL, TIMM29, TNFRSF10A, RTL5, HAUS6, GPR17, CELSR3, TYMS, LGALS12, CSPG4, ATXN1, SLC44A2, ALOX15, CPLANE1, PIWIL2, ALDH1B1, RPL10, SCN5A, YDJC, C1GALT1C1, ZBTB21, ANKK1, CAPN13, BRD1,
PABPN1, FRMPD2, RDH12, TCF3, CAPN7, UBE2E1, NIPAL3, TPO, DDIAS, EFCAB9, RPL13, FAM185A, SYT4, HMGB4, TOPORS, USP27X, CPNE2, SNX4, IGSF6, CSE1L, AZI2, USP22, CHD5, BRMS1L, SPAG6,
PRF1, CEP68, TSGA13, LHX6, AGR2, PACC1, HAUS4, PNISR, PRPF19, TBC1D10C, HSD17B6, SNX7, QPCTL, IL18BP, CALCR, IFT74, COLEC11, DONSON, RPF2, CYP2C9, GGA1, SOCS3, FOXM1, ZNF205, SRSF10,
HSPA13, FAM229B, RGS17, CDK2, RPL7, PCDHGC4, POLQ, BSDC1, PCYOX1, NIPAL2, MTG2, UBA1, CCT5, FGFRL1, GALNT2, RPAP1, P3H3, FTSJ3, CPT1B, RWDD2A, ZNF644, MARVELD2, PRELID1, JADE3, GLT6D1,
POU2F3, RAD51B, SLC11A1, KANSL1, GAL, CRNKL1, SYTL4, PCDH17, IQCE, PCED1B, GBP5, ZC3H12D, MST1, COQ8B, ADAMTS18, FGF4, PPWD1, EIF4E3, MORN1, TMPRSS11E, BRDT, CIB4, OXT, UNC5D, CAPN6,
GPR55, PYGL, UBE2J1, BBX, PRRC2B, LY9, LBR, LAMA4, EBF2, CDKN2C, BTLA, MEST, PSMG1, LCMT2, MMP12, GALR1, PRPF6, ATP1B4, XPO6, UCHL3, XPC, EEF1G, GAP43, MAP3K1, COMMD2,
SLC28A3, MYO3A, PPP1R10, FAM209B, ARHGEF16, FRAT1, PLA2G1B, FAM53A, CTC1, ASB9, GNB3, HACL1, ELF1, TMX1, EEIG1, DNTTIP2, CSF1, PLA2G3, CPA4, FLCN, CAPS2, DZIP3, POSTN, PCDH11X, EEF1B2,
SENP1, EXOSC6, TFAP2E, TNFSF18, ATE1, CAPZA3, TRPV2, SLF2, SCML4, RPS15, SZRD1, EEF1A1, TLR9, ZNF655, GGA2, CCDC125, ACMSD, FOXJ2, RING1, SRD5A1, ZFAND6, TM7SF3, MAP3K11, TMED7, LYPD8,
KRTCAP3, LPAR1, C16orf46, IKZF3, CEP170, RPN2, P2RX1, GCAT, SMIM5, DOCK2, EFNA2, RNF186, SLC25A13, MFSD2A, RAB39B, ADAM30, CDC42EP2, COMMD8, JMY, POLE, NPBWR1, KISS1, CDHR5, TBCE, UTP15,
MYO3B, CHST3, TRHR, SLC32A1, PGR, NCAPG2, SLC52A2, BAG2, XPR1, NOS3, AGO3, ORMDL1, NMRK1, SPMIP10, TBL3, DOCK10, PALM3, KDELR2, DNAJC4, PROM2, POLR2C, ZFP64, COPG1, FBXO17, PCCA,
RSPH3, TIAL1, CA13, NPY2R, SHMT1, ZNF483, ZNF23, CDC27, DUS4L, MTIF2, LEFTY2, TBC1D13, SNAI3, RETREG2, RTL6, GDF15, SLC17A8, NRSN2, TP53I11, SAMD14, TTLL6, TRIM42, BRWD1, MED11, RPS21,
DNAAF9, SENP7, PLA2G4F, MID2, TNNT2, RYBP, SARAF, CD209, HNF4G, ANGPT1, LENG9, SERPINB13, CYB561A3, CSN2, NRP2, HAO2, FAP, SLC38A10, NELL1, SYT6, KANK1, NNAT, MAN2B2, GOLGA5, PIK3IP1,
PAK1IP1, ACRV1, DDX55, SSR4, POPDC3, CYYR1, CDH23, DPY19L4, MIS12, TDRD6, SPIDR, ADGRG1, GAD2, ZNF597, SNCAIP, SEMA5B, NOM1, MESD, TACR2, MYG1, ALG6, MOSMO, NBAS, OTOF, AHCY,
SGO2, KLHL29, CLDND2, TASOR, MRNIP, PRDM4, ENTPD1, FAM50A, ABCC6, BRWD3, STX17, MECP2, EED, DPY19L2, BSCL2, MIXL1, RBM5, RNF25, TBK1, SAR1A, CHTF18, AGBL2, TBXT, ESM1, HIVEP1,
ASB10, FSTL5, DNTT, RPS23, NT5DC1, RXFP2, TMEM126A, PANK1, CTDSPL2, TRH, EIF4G2, AP2S1, GUCY2F, SELP, SCP2D1, SLIRP, VAMP3, HEXB, MS4A2, ADAM28, BAIAP3, TBX6, DYNC1H1, SLC43A3, CDK5RAP1,
ZC3H14, NPB, RNF183, PRSS41, STX11, PFDN5, SPZ1, ARX, GTF3C6, NRG4, TMEM121, XRN2, LIN7C, CCDC187, LMLN, TRIQK, CNPY4, PDXK, GOSR1, DLK1, NME3, HELZ, GRK5, HORMAD1, ASB15,
ZBTB44, ADAM12, FBXO10, TMPRSS3, ALPK3, TENT2, SEC61B, CEP63, GDPD3, ZNF502, OSBPL1A, FAM76A, BAIAP2L2, TGFB1, TNPO1, ZNF250, DCLRE1C, ARHGAP4, RNPEP, NUDT16, CISH, CPLANE2, GRIA1, DPP7, NDN,
SYNE4, NRP1, C1QA, ITGA2B, RNASE2, LRRC1, ASB4, TENT5A, ITGA11, NEUROG3, SRPX2, NEDD8, PEA15, BOC, NUP160, WRNIP1, TYR, DYNLRB1, METTL9, CHIC2, GLRA2, PPP6R3, GUCY2C, POLD1, DRAXIN,
SLC30A5, YME1L1, SERPINB4, DLL1, ARMC12, LAD1, C19orf44, GPR50, AVP, BPIFB6, GSTO2, GALNTL6, COL4A2, TMEM54, PAM, VN1R4, DHX57, MBOAT7, NMUR2, CCL17, COL6A6, FAM120C, SRD5A2, EXOC3L2, EFNA5,
N4BP2, PABPC5, MINAR2, CD300C, MMP27, C14orf39, FMNL3, GPC4, CD79B, BBOX1, GPT2, MYO15A, RPL31, STOX1, COPG2, GPR62, CIAO2A, ZBTB2, ANKRD45, AQP8, DNAH2, SERPINF2, RFXANK, SLC16A5, RERG,
IL27RA, DNAH1, VIRMA, PHF6, SEMA3C, RNF145, PNMA2, PIK3C2G, IDS, HERC6, MYBBP1A, BICDL2, TNFRSF13C, SPINT2, NTS, C6orf118, HECA, MRPL35, RPS12, ERBB4, GOT1L1, RHBG, JAM3, HEATR1, MAGED1,
PDSS1, FAM124A, BARD1, CRELD2, SNAPC3, PARM1, SLC6A7, RPL17, COL6A2, SS18, KCTD20, PRPSAP2, ADAM17, MC4R, PPP1R3G, CTH, GAREM1, FUBP1, GALC, SNAPC2, PIGS, RHBDD2, RHOT2, IL13RA2, COX18,
FAM149A, PEX12, RALGDS, PNRC2, RRM1, AP3D1

Low expression (679):
NFIC, ADGRA2, PHPT1, LOC101928761, PLA2G2D, TECRL, H2BC7, PIN1, PRDX4, C1R, RNF185, TTC23L, PRSS38, COX10, YTHDF1, TMEM221, GAL3ST4, GPCPD1, MCM9, SEC23A, RAB2B, RABL3, FBXO46, CHRNA5, FDXR,
ATP6V0D2, PEAR1, MORN5, PSD4, NKAP, SLC30A3, NOTUM, LIM2, ZFP69, MREG, VTI1A, MDFIC, RGS6, DNAH14, ATP1A1, RTN4RL2, MEX3A, COQ6, KRT25, UBE2F, TEDC2, ARSA, ABHD16B, PHF24, DAB2IP,
PHLDA2, HEPH, APLNR, HMGCLL1, NUAK2, E2F4, MLXIPL, TMEM184C, PYCR1, UTP14A, KIAA0825, ARHGAP15, KCNU1, KLHL27, GXYLT2, AFF1, SCX, POP5, ERBB2, DSN1, NOTCH2, GPRC6A, LRRC14B, TCF23, CD96,
AGTPBP1, STK31, KIF13B, ZNF354A, KIF1C, C8B, GPR84, DDX49, LSMEM1, RAB4A, PC, BRCC3, EML4, WDR44, ANAPC13, SLCO4A1, DHPS, RBFA, OLIG3, ENO1, HAUS3, LARP6, ABCA5, MANBA, HSH2D,
ZBTB48, OTC, ACTN4, RIBC1, MSANTD1, TNS4, RHOBTB1, AKT1S1, MRPS2, GPN2, CHCT1, KCNG1, PPIE, CLEC12B, CFAP119, ZNF317, GPAT2, FRMPD1, TBC1D22A, POLR1B, GRAP2, SNAP23, TBC1D2, CD164L2, SLC25A5,
CRISP1, FAM78A, GNA13, ACSM4, CCDC89, RHOH, PPARG, COQ8A, SLC25A37, GRAMD2A, ARHGEF28, PTK7, SLU7, CCDC126, NAA20, ALG1, ABHD6, NRN1L, SYVN1, HOXD12, UBQLN3, PGGT1B, PRR29, S100A9, PARP10,
ENDOV, FBXO48, CYFIP2, GLRX3, PODN, GAS1, TOMM40L, SPRY1, FAM120A, ZNF174, HSPB6, PTCD3, TADA2A, TMEM139, SWSAP1, ADAD1, FSTL3, SEC16B, RBPJ, DVL3, NAALADL2, TCAIM, SIAH3, ADGRF2P, PPM1B,
TMEM231, SCNN1B, GORAB, HMGCL, SIAH2, TMEM135, AIRE, TRIM29, NTNG2, ZNF800, PADI1, NRCAM, B3GALT4, SLC25A46, TUBD1, ASGR1, HSPBAP1, GNMT, YAE1, SLC4A5, RP1, CCSER2, PSMD2, SLC10A3, SCN1B,
SLC29A2, GFRA4, HFM1, KPNA4, NFIB, EXOC4, TLX3, RARA, UBASH3A, FPR2, PSCA, PTGIR, SLC7A2, C2orf76, ZYX, CROT, TAX1BP1, AZIN1, GRIPAP1, BCDIN3D, SCFD2, CIITA, HOXC13, HPD, HELQ,
ZBTB18, CNTF, PTAR1, FBXO16, PTGDR2, PIH1D1, GML, LRRIQ3, NOX1, MTCH2, SELENOT, MED22, CCDC186, TXNDC15, AGTR1, SERPIND1, ASB12, SSU72, ZSCAN30, WWP1, NHP2, KIF12, SLC25A20, NFATC4, OR13D1,
ACTC1, CYP2C8, EIF2AK3, C3, FBXW5, TSEN2, GDF9, BMAL1, B3GNT4, DEXI, TMEM60, PAIP1, DIABLO, IQUB, DNAI1, GTPBP10, WDFY2, AP1S3, FILIP1L, MANBAL, TRADD, LRP11, FBXO5, OSTN, MCEMP1,
KDM8, RAB11A, FBLN7, IKBKB, MAB21L4, IP6K3, FNDC4, BBOF1, TP53INP2, KRT36, DOCK3, NOP10, SOX15, TMEM87A, PRR32, SBSN, PFKFB2, SCYL1, CWF19L2, MIX23, ARL8B, AHNAK2, IDI1, THAP1, EDEM3,
NUP42, MYCBP, FBXO43, ST8SIA5, DMRT2, MRPL24, FGF5, CMTM3, APOH, EHMT2, CFAP96, ITIH4, RNF112, ANKRD46, IPO11, F11, CNST, ATP6V1H, ATP6V1G1, MBD1, PKLR, SLA, PCYOX1L, LMAN2, LOC100129361,
SCUBE3, BFAR, PIWIL4, INSR, CYP39A1, CARNS1, PPIG, ARHGEF2, YPEL5, TRAPPC6A, GSTM4, FHIP1A, C1orf159, SLC4A1, TENT4A, TIMM21, RPA2, PFN3, SMAD6, SCEL, CGAS, COL4A4, UNC50, CPXCR1, ZZZ3,
ASCC1, MED23, GABPB2, TTC9, SERF2, WNT8B, SORT1, FOXP3, MYB, ADARB1, PCLAF, C12orf42, SLC34A3, LTB, RWDD4, TMIGD1, CACNB4, VEGFD, METRNL, SCN11A, TRMT9B, ALDOA, MUCL3, NDUFAF4, GLRX2,
NDUFB7, UBAC1, MOSPD1, SCFD1, HDAC4, ANTXR2, TRMT2B, BRSK2, VPS18, UBR7, RSPH14, PGBD1, STK39, OCSTAMP, LOXL2, THG1L, NLRP10, AP1AR, HEBP2, TMEM230, KANK2, RNF144B, PCDHB16, ASAH2, PRSS46P,
TCAF2, SUN1, METTL15, EPN3, HSD17B14, BFSP1, ZNF438, KAZALD1, STAT1, SPAM1, PACRG, IL12B, NCKAP1, RNPEPL1, TAAR2, CRYGB, GNPTAB, CNPY1, CKB, OSGEPL1, EXOC3L1, GLT8D2, TSC22D2, APOBEC2, ARHGAP44,
AOX1, FAAP24, IRAG2, ZFAND1, TMEM208, AGFG1, TIRAP, PDE12, THEM6, ATP2A2, REEP4, NOBOX, DCAF17, STN1, CLYBL, TRNP1, MIP, HECTD1, TIGD5, GALNT9, DMGDH, GBF1, CABP2, B3GALNT2, DNAJC1,
NR1D1, ACTR3, TAF1B, ARTN, TFDP2, KLC2, FAM171A2, PTX4, SSTR3, HSPB7, PCDH9, IGFN1, SLC4A10, VAV2, CEP85, NDUFB6, BMP15, MATCAP1, P2RX4, ORC1, GRSF1, P3H2, ANXA1, GLMP, MKNK2,
CISD1, YTHDF3, RUSC2, TMEM217, GJB2, BRPF1, OLFM1, RAB34, EPG5, BSN, SYAP1, TANC1, KCNE2, CYP4F8, CENPL, SLC22A25, SUN2, TRIM72, NKPD1, ZNF627, ZNF717, ATP2A3, UFM1, VNN1, GHITM,
NOL10, KRT79, URB2, ARL1, SCMH1, NPM3, CSNK1G3, PAXBP1, HOXC5, NLRP12, PSMB3, FSTL1, SERPINA6, RENBP, KCNJ3, NDUFS4, LIFR, FZD9, OSR1, LRRK1, PCDHGB1, ZNF827, WRN, PDE6C, ADM,
PTGIS, JAGN1, DARS1, PAN2, MCTS1, MTPN, SLC37A4, RBM46, MAD2L1BP, KATNB1, FMR1, SOCS4, CCDC13, SLC38A7, TLE3, STX19, CPN2, MAFG, ZNF175, TSEN54, ABCD2, LOC102723903, TRAF2, HDLBP, MED20,
ERCC6L2, TRAK1, ARAP1, ADIPOR1, CHDH, UBE2G1, RMND5A, NAPSA, BTK, PIGB, OSM, H1-6, CIB3, MGST3, ARHGEF17, RAB19, HPGD, ACTA1, INPP5J, CHCHD5, PPP4R3B, PRSS22, GPR119, DHX16, MAGEB18,
AZIN2, SLC35E2B, GPR18, TMEM126B, KCTD15, MYF6, CKM, PANX3, OR6A2, VMP1, RB1CC1, POFUT4, GALE, TMPRSS11F, AKAP6, CCNI, ZNF358, P2RY1, MRPL54, IL5RA, ABLIM1, MCU, TMEM9B, CLN8, KLF6,
ACTR10, GUCY1A2, ATP6V1G3, C11orf87, TMEM169, KCNA2, FEM1A, RPS13, RAB39A, PGS1, SMYD4, UBE2D1, IKBKG, CDKN2AIP, WSB2, PLK1, SH2D4A, PARPBP, SULT6B1, TSFM, SLC36A3, HS6ST1, TBC1D2B, CSRP3, DHRS7,
ATG16L1, SCN8A, MINDY2, LPCAT4, CXXC5, PURB, HOXC4, BFSP2, MARK1, ARFGEF1, SH3TC1, SELENOV, MINDY1, DCPS, TELO2, PPM1H, PRKAG1, PRELID3B, VPS41, TRMT10B, SPA17, APOA4, NOTCH1, COQ9, CCDC85B,
HTRA4, WARS1, FNTB, NEIL3, NR1H2, ERF, RBBP8, LRRCC1, CNTD1, TEX264, CPEB1, NLN, COQ10B, ANKS1A, LRRC56, CDK16, CEP43, BAP1, OXNAD1, SLC2A3, ITIH1, CCDC59, CDON, RAB7B, RNF19B,
MRPL11, KCNC3, PSPH, ATXN7L3
